# IFNG

Organism: Homo sapiens
Source: miEAA, miRTarBase mature

microRNAs (10):
hsa-miR-125a-5p hsa-miR-15a-5p hsa-miR-15b-5p hsa-miR-16-5p hsa-miR-181a-5p hsa-miR-24-3p hsa-miR-26b-5p hsa-miR-27a-3p hsa-miR-29b-3p hsa-miR-409-3p
